Gene set: PMC7981264-NIHMS1666748-supplement-1666748 Supp Data11.xlsx-Terms With Genes Dn Grade Renal-Symbol
Species: Homo sapiens
Database: Enrichr library Rummagene signatures
Study: PMC7981264
Set type: gene sets mined from supplementary tables of open-access papers
Resource: https://rummagene.com/

Labelled down (365):
CAMKK1, EXOC6B, PNP, TGFBR2, THY1, PLN, TNRC6C, SH3BP4, CDH5, CAPN5, EFNB2, PPP5C, GUCY1A1, TSC22D1, HNRNPH2, PLCB3, DDAH1, PTPRB, PKIG, PLCD1, LMNB2, PI4KA, NOS1, NELFB, SH3KBP1,
ARPC1A, CAVIN2, PDE3A, YAP1, GAB1, COMMD1, PTK2, LMNA, SMYD4, HSPG2, SRF, YY1, CREB1, SGSM3, SULT1C4, ARHGAP5, RASAL2, DAPK3, DMD, EHMT2, ITGA1, OTUD7B, GIT1, ARHGEF7, ALDH9A1,
PEA15, AKT3, ADCY5, NOS3, NCOA1, EPN1, NRF1, GUCY1B1, FBXL3, CALCRL, ECHDC3, RAPGEF2, LPP, ROCK2, NOTCH2, QDPR, NUMA1, SERPINA5, FEZ1, ENO1, CDKN1C, EPB41L5, SULT1C3, DYNC1I2, PDE2A,
RAMP2, NELFA, NR2F2, ADIPOQ, PGM2, LAMA5, PURA, GABPB2, ROBO4, AKT2, TCF4, NCOA7, NPY, PER3, ILK, FLT4, EHD2, RGL2, GNG11, RBM5, RING1, PRP4K, PIK3C2A, TBX2, CTNNA1,
ADH5, DNAJC8, TPK1, TPM1, NFKB1, PRKAR2A, MSN, ROCK1, USP6NL, CLMN, MYOM1, ERF, ALB, RASA4, FBXW2, KAT5, PCBP1, MAPT, DDB2, SMC3, CRTC2, NMNAT1, KTN1, PDE8A, PLAT,
LRRFIP2, MARK1, SRSF5, CTNND1, OPLAH, CACNA2D1, CRK, RBPMS, MYO1C, NUMB, MYL3, TGFB1I1, LIMD1, GOT1, CFL2, MAP4K5, CD34, CEP44, ISYNA1, AKT1, TRAF6, DAG1, ITGA6, PXN, FOXN3,
PSMD5, MTAP, NFIB, ABI1, APOA1, PFKL, AGRN, ADGRL4, BANF1, GPHN, NELFE, SYNJ1, S1PR1, DUSP16, DIP2A, PSMB7, SOS2, VCL, ANK3, ABL1, FKBP1A, NFKBIA, RAPGEF3, UCHL3, SETMAR,
ITGA8, IQSEC1, EPB41L1, ERBB3, MEIS1, RALGAPA1, REN, PDGFD, MTHFD1, APPL1, MEF2A, MAP2, CSPG4, DCP1A, MTA1, TTC9, SF3B2, NFIC, MECP2, HAAO, FEZ2, EXOC8, DAB2IP, PGM5, ARID5B,
BAG4, PPP4R3A, PAFAH1B1, SNTA1, TLN2, HDAC5, PDCD4, CLASRP, ZEB1, FOXO4, TLN1, BAG1, PDGFRB, PAICS, PPP3R1, NR2F1, MAPK12, LAMC1, MEF2D, DDX1, DPYSL2, MAP4K2, SLIT3, SELENOH, PRKG1,
TNN, EPHB4, NT5C, SHANK3, TPPP, HCFC1, HES1, PRICKLE2, AMOT, FABP4, TBX3, CD200, MEF2C, EXOC7, VIM, PEBP1, ITGA7, ARVCF, SYN2, NCKAP1, COL6A2, PIP4K2B, ACTN4, ALDH3A1, E2F4,
HMBOX1, MYLK, TBC1D4, CAVIN3, MYH10, PPP1R12A, TEK, PPP1R12B, PDE5A, GRB10, PARK7, APRT, PPP1R13B, AFDN, CMA1, CALM1, MAT2B, APEX1, ASAP2, ARHGEF6, GPI, ARHGEF15, PKM, SETD3, AKR7L,
MYH9, CALD1, TEAD3, DNM3, GAPDH, GPS1, F9, RASA4B, APBB1, SORBS1, PPP1R12C, PBX1, SORBS2, DPF2, PODXL, PSIP1, SPTBN1, MAGI1, DYNC2H1, ZMYND11, ESD, ABI2, PLCL1, METTL3, KMT2B,
PLPP3, SMARCC2, MAPK3, TRAK1, BCL11A, ERBB2, MAP3K5, ZNF462, SOX6, SCARF2, NCK2, ENOPH1, HIRIP3, LYL1, RBP7, COPS7A, SH2B1, HTRA2, KLF2, ERG, GUCY1A2, CBX1, PRKD1, TJP1, ADGRF5,
CD36, PKN2, AKAP13, AKR7A3, EPHX2, ZFHX3, HPGDS, BBS1, UTRN, ELK3, NAPRT, NHEJ1, ZBTB16, MMRN2, PDE1B, FKBP1C, CTBP1, SMAD4, TMOD1, ALDH7A1, PARVA, LAMB2, GGT5, HAMP, EHD3,
STXBP1, PIN1, IL33, ZBTB2, ICAM2, SOD3, HMGB1, TNS1, CEP164, COL6A3, AKR7A2, KMT2A, DLG1, LAMB1, CDH13
